# Meckel syndrome 12

Organism: Xenopus laevis
Source: Alliance of Genome Resources disease annotations
Evidence codes: IEA electronic annotation

A Meckel syndrome that has material basis in a compound heterozygous mutation in the KIF14 gene on chromosome 1q31.

Associated genes (3):
- kif14l.L (kinesin family member 14 like L homeolog): implicated via orthology, IEA based on KIF14 (Hsa)
- kif14.L (kinesin family member 14 L homeolog): implicated via orthology, IEA based on KIF14 (Hsa)
- kif14l.S (kinesin family member 14 like S homeolog): implicated via orthology, IEA based on KIF14 (Hsa)

Identifier: DOID:0061297
Synonyms: LETHAL FETAL CEREBRORENOGENITOURINARY AGENESIS/HYPOPLASIA SYNDROME; Meckel syndrome, type 12; MKS12
Parent terms: is a autosomal recessive disease; is a Meckel syndrome; is a cystic kidney disease; is a Encephalocele
